microRNA set: ZNF264
Species: Homo sapiens
Database: miEAA, NPInter mature

microRNAs (7):
hsa-miR-1229-3p, hsa-miR-27b-3p, hsa-miR-30a-3p, hsa-miR-30b-3p, hsa-miR-30c-1-3p, hsa-miR-30d-3p, hsa-miR-30e-3p
